GO term: synaptobrevin 2-SNAP-25-syntaxin-1a-complexin I complex
Species: Bos taurus
Database: Gene Ontology annotations
Description: A SNARE complex that contains synaptobrevin 2 (VAMP2), SNAP-25, syntaxin 1a, and complexin I (or orthologs thereof).
Identifier: GO:0070032
Parent terms: is a SNARE complex
Aspect: cellular component
Evidence codes: IBA biological aspect of ancestor

Genes annotated directly (1):
- SNAP25 (synaptosome associated protein 25): part of, IBA
